Organism: Arabidopsis thaliana
Source: Gene Ontology annotations
Aspect: biological process
Evidence codes: IBA biological aspect of ancestor; IDA direct assay; IEA electronic annotation; IGI genetic interaction; IMP mutant phenotype; TAS traceable author statement

Genes annotated directly (19):
- GBSS1 (UDP-Glycosyltransferase superfamily protein): involved in, IDA PMID:31694903; IEA
- APL4 (Glucose-1-phosphate adenylyltransferase family protein): acts upstream of or within, TAS PMID:12748181 | involved in, IBA; IEA
- AT1G27070 (5'-AMP-activated protein kinase-like protein): involved in, IMP PMID:28684429; IBA; IEA
- AT5G03420 (5'-AMP-activated protein kinase-like protein): involved in, IMP PMID:28684429; IBA; IEA
- APL3 (Glucose-1-phosphate adenylyltransferase family protein): acts upstream of or within, TAS PMID:9841881 | involved in, IBA; IEA
- AT4G32190 (Myosin heavy chain-related protein): acts upstream of or within, IMP PMID:29866647
- AT5G39790: acts upstream of or within, IGI with GBSS1 PMID:25710501 | involved in, IEA
- ACLA-1 (ATP-citrate lyase A-1): acts upstream of or within, IMP PMID:15608338
- MFP1 (MAR binding filament-like protein 1): acts upstream of or within, IMP PMID:29866647
- SBPASE (sedoheptulose-bisphosphatase): acts upstream of or within, IDA PMID:15863701
- QQS: acts upstream of or within, IMP PMID:19154206
- APS2: involved in, IBA
- LDA (limit dextrinase): acts upstream of or within, IMP PMID:18815382 | involved in, IEA
- APL1 (ADP glucose pyrophosphorylase large subunit 1): involved in, IBA; IEA
- AT3G58560 (DNAse I-like superfamily protein): acts upstream of or within, IGI with AT3G58560 PMID:25630334
- PGM: acts upstream of or within, IMP PMID:10759515; IMP PMID:10954083; IMP PMID:19776162
- ADG1 (ADP glucose pyrophosphorylase 1): acts upstream of or within, IMP PMID:18614708; TAS PMID:9680965 | involved in, IBA; IEA
- APL2 (ADPGLC-PPase large subunit): acts upstream of or within, TAS PMID:9841881 | involved in, IBA; IEA
- SS3: acts upstream of or within, IMP PMID:15908598 | involved in, IBA; IEA

Genes annotated directly: involved in, IEA (17):
AT1G06020, AT1G06030, AT1G50390, AT1G66430, AT2G31390, AT3G59480, AT4G10260, AT5G51830, AT5G65685, DBE1, EMB2729, ISA1, SBE2.1, SBE2.2, SS1, SS2, SS4

GO term: starch biosynthetic process
The chemical reactions and pathways resulting in the formation of starch, the most important reserve polysaccharide in plants.
Identifier: GO:0019252
Synonyms: starch anabolism; starch biosynthesis; starch formation; starch synthesis
Parent terms: is a starch metabolic process; is a glucan biosynthetic process
Child terms with annotated genes: starch granule initiation (2)
